Transcription factor: Tle1 (transducin-like enhancer of split 1)
Species: Mus musculus
Database: TransmiR v3, ChIP-seq

Level 1: binding at a predicted promoter (125):
mmu-let-7a-1, mmu-let-7f-1, mmu-let-7g, mmu-mir-101c, mmu-mir-106a, mmu-mir-10a, mmu-mir-12179, mmu-mir-12182, mmu-mir-12192, mmu-mir-12195, mmu-mir-12201, mmu-mir-12206, mmu-mir-1231, mmu-mir-124-1, mmu-mir-124-2, mmu-mir-128-1, mmu-mir-128-2, mmu-mir-130b, mmu-mir-135a-2, mmu-mir-138-1, mmu-mir-151, mmu-mir-17, mmu-mir-1894, mmu-mir-1897, mmu-mir-18a,
mmu-mir-18b, mmu-mir-1900, mmu-mir-1902, mmu-mir-1951, mmu-mir-1962, mmu-mir-1967, mmu-mir-19a, mmu-mir-19b-1, mmu-mir-19b-2, mmu-mir-20a, mmu-mir-20b, mmu-mir-219a-1, mmu-mir-219c, mmu-mir-21c, mmu-mir-301b, mmu-mir-3059, mmu-mir-3078, mmu-mir-3095, mmu-mir-3103, mmu-mir-3108, mmu-mir-3112, mmu-mir-326, mmu-mir-33, mmu-mir-342, mmu-mir-3473g,
mmu-mir-3535, mmu-mir-363, mmu-mir-378d, mmu-mir-384, mmu-mir-449a, mmu-mir-449b, mmu-mir-449c, mmu-mir-466f-4, mmu-mir-5046, mmu-mir-5106, mmu-mir-5112, mmu-mir-5129, mmu-mir-5615-1, mmu-mir-5621, mmu-mir-615, mmu-mir-6236, mmu-mir-6335, mmu-mir-6340, mmu-mir-6344, mmu-mir-6356, mmu-mir-6358, mmu-mir-6374, mmu-mir-6380, mmu-mir-6398, mmu-mir-6405,
mmu-mir-6418, mmu-mir-676, mmu-mir-688, mmu-mir-6896, mmu-mir-692-2, mmu-mir-6933, mmu-mir-6934, mmu-mir-6941, mmu-mir-6949, mmu-mir-6955, mmu-mir-6956, mmu-mir-6957, mmu-mir-6969, mmu-mir-6975, mmu-mir-6995, mmu-mir-7008, mmu-mir-7016, mmu-mir-7044, mmu-mir-7048, mmu-mir-705, mmu-mir-7054, mmu-mir-7060, mmu-mir-7073, mmu-mir-7077, mmu-mir-7078,
mmu-mir-7086, mmu-mir-7211, mmu-mir-7224, mmu-mir-7227, mmu-mir-7233, mmu-mir-7235, mmu-mir-762, mmu-mir-763, mmu-mir-7647, mmu-mir-7673, mmu-mir-7679, mmu-mir-7681, mmu-mir-8091, mmu-mir-8094, mmu-mir-8107, mmu-mir-8109, mmu-mir-8114, mmu-mir-8120, mmu-mir-873a, mmu-mir-876, mmu-mir-9-3, mmu-mir-92a-1, mmu-mir-92a-2, mmu-mir-9b-2, mmu-mir-9b-3

Level 2: binding at a promoter supported by high-throughput data (53):
mmu-mir-16-1, mmu-mir-6931, mmu-mir-8098, mmu-mir-7036a, mmu-mir-9-2, mmu-mir-7021, mmu-mir-5124a, mmu-mir-339, mmu-mir-99a, mmu-mir-7041, mmu-mir-6937, mmu-mir-5130, mmu-mir-3077, mmu-mir-1192, mmu-mir-7219, mmu-mir-1190, mmu-mir-7675, mmu-mir-6769b, mmu-mir-721, mmu-mir-7115, mmu-mir-219a-2, mmu-mir-6911, mmu-mir-207, mmu-mir-7687, mmu-mir-3067,
mmu-mir-6910, mmu-mir-6926, mmu-mir-6968, mmu-mir-5618, mmu-mir-9769, mmu-mir-210, mmu-mir-3569, mmu-mir-15a, mmu-mir-6994, mmu-let-7c-1, mmu-mir-7238, mmu-mir-92b, mmu-mir-687, mmu-mir-6979, mmu-mir-148a, mmu-mir-6990, mmu-mir-7031, mmu-mir-30d, mmu-mir-6951, mmu-mir-125b-2, mmu-mir-1947, mmu-mir-7033, mmu-mir-877, mmu-mir-6912, mmu-mir-7652,
mmu-mir-744, mmu-mir-5098, mmu-mir-6541
